Organism: Arabidopsis thaliana
Source: Gene Ontology annotations
Aspect: molecular function
Evidence codes: IDA direct assay

Genes annotated directly (1):
- UGT74F2 (UDP-glucosyltransferase 74F2): enables, IDA PMID:11641410

GO term: salicylic acid glucosyltransferase (ester-forming) activity
Catalysis of the reaction: salicylic acid + UDP-glucose = salicylic acid glucose ester + UDP.
Identifier: GO:0052639
Synonyms: UDP:glucose:2-hydroxybenzoic acid glucosyltransferase (ester-forming) activity; UDP:glucose:SA glucosyltransferase (ester-forming) activity; UDP:glucose:salicylate glucosyltransferase (ester-forming) activity; UDP:glucose:salicylic acid glucosyltransferase (ester-forming) activity
Parent terms: is a UDP-glucosyltransferase activity
